# glycine transmembrane transporter activity

Organism: Mus musculus
Source: Gene Ontology annotations
Aspect: molecular function
Evidence codes: IBA biological aspect of ancestor; IDA direct assay; IEA electronic annotation; IMP mutant phenotype; ISO sequence orthology

Enables the transfer of glycine from one side of a membrane to the other. Glycine is aminoethanoic acid.

Genes annotated directly (9):
- Slc32a1 (solute carrier family 32 (GABA vesicular transporter), member 1): enables, IDA PMID:9395291; IBA; ISO; IEA
- Slc38a5 (solute carrier family 38, member 5): enables, IBA; ISO; IEA
- Slc36a3 (solute carrier family 36 (proton/amino acid symporter), member 3): enables, IBA
- Slc36a1 (solute carrier family 36 (proton/amino acid symporter), member 1): enables, IDA PMID:11959859; IBA
- Slc6a5 (solute carrier family 6 (neurotransmitter transporter, glycine), member 5): enables, ISO
- Slc25a38 (solute carrier family 25, member 38): enables, IEA; IBA; ISO
- Slc7a8 (solute carrier family 7 (cationic amino acid transporter, y+ system), member 8): enables, IMP (part of choroid plexus epithelial cell) PMID:32046769
- Slc6a9 (solute carrier family 6 (neurotransmitter transporter, glycine), member 9): enables, IMP (occurs in forebrain) PMID:15159536; IDA (occurs in brain) PMID:1618338; IMP (has target start location external side of plasma membrane; has target end location cytoplasmic side of plasma membrane; part of glycine import across plasma membrane; part of cell differentiation; occurs in erythroid progenitor cell) PMID:28495915; ISO; 1 more
- Slc36a2 (solute carrier family 36 (proton/amino acid symporter), member 2): enables, IDA PMID:11959859; IBA; ISO

Further genes annotated to more specific terms (5):
- Slc38a1 (solute carrier family 38, member 1)
- Slc38a2 (solute carrier family 38, member 2)
- Slc38a4 (solute carrier family 38, member 4)
- Slc6a17 (solute carrier family 6 (neurotransmitter transporter), member 17)
- Slc6a19 (solute carrier family 6 (neurotransmitter transporter), member 19)

Identifier: GO:0015187
Parent terms: is a neutral L-amino acid transmembrane transporter activity; is a carboxylic acid transmembrane transporter activity
Child terms with annotated genes: glycine:sodium symporter activity (7); glycine:proton antiporter activity (1)
